Gene set: glycoprotein catabolic process (GO:0006516)
Species: Caenorhabditis elegans
Database: WormEnrichr library GO Biological Process AutoRIF Predicted zscore
Set type: genes predicted for the term from their co-expression with genes already linked to it

Genes (200):
acly-2, acs-13, acs-4, ama-1, apr-1, arid-1, atg-9, attf-3, B0511.12, bath-40, bltp-2, bris-1, C01F1.6, C06A1.4, C10G11.6, C32D5.10, cam-1, cbd-1, cbp-1, cdk-12, ced-3, cept-2, cgh-1, chc-1, cip-2A,
clk-2, cmtr-1, cnk-1, cpg-1, cpg-2, cpt-1, crml-1, cye-1, cyld-1, D1044.6, dab-1, dagl-2, dgk-4, dhhc-8, dock-11, efa-6, egg-2, egg-6, egl-27, F31F6.1, F31F6.3, F33E11.3, F41H10.3, F53C11.5, F53F8.5,
F54E12.2, F56C9.10, fcho-1, fnip-2, fzr-1, gck-4, gex-3, gfat-1, gfat-2, gld-1, gld-4, gldi-2, glp-1, gpa-16, gsox-1, hcp-1, hecd-1, hex-3, hmp-2, hpo-11, hrde-1, hrpu-1, hum-1, inpp-4B, ints-1,
itsn-1, kin-4, larp-1, lat-1, lem-2, let-526, let-711, let-765, lex-1, lin-13, lin-36, lin-41, luc-7L3, M01B12.4, M03C11.3, M04F3.5, M106.2, maco-1, mask-1, max-2, mcm-2, mel-11, mel-28, mep-1, mex-1,
mrck-1, mrp-4, mrp-7, mtm-10, mtm-3, nhl-2, nmy-2, npp-14, npp-3, npp-7, npp-9, nte-1, par-3, par-4, parp-1, pcf-11, pdzd-8, pipp-4P, pis-1, plk-3, plx-1, pod-1, pole-1, ppm-1.D, pqn-20,
pqn-59, pqn-87, psme-4, ptc-1, puf-10, puf-11, puf-3, puf-5, pup-2, pygl-1, R10E4.11, rbc-2, rbm-26, reps-1, rga-4, rig-4, rin-1, rme-2, rskn-1, sam-10, sas-1, sax-2, sax-7, scav-2, scc-2,
scpr-1, sec-16A.1, sel-5, set-16, slmp-1, snf-6, snrp-200, sqv-5, src-1, srgp-1, ssl-1, sumv-1, sup-17, sur-2, T19B4.5, T24B8.7, T24D1.3, taf-6.2, tbc-9, tlk-1, tmem-131, tol-1, tsct-2, tsg-101, uba-2,
ubxn-3, unc-34, unc-40, unc-71, vab-1, vps-15, vps-50, W04A8.6, wdr-5.3, wnk-1, Y34D9A.7, Y41D4B.4, Y48G1C.8, Y50D7A.8, Y51F10.3, Y56A3A.16, Y57A10A.31, Y59A8B.21, Y65A5A.2, Y71G12B.13, Y77E11A.7, zfr-1, ZK688.5, ztf-20, zyg-9
